GO term: hard palate development
Species: Macaca mulatta
Database: Gene Ontology annotations
Description: The biological process whose specific outcome is the progression of the hard palate from an initial condition to its mature state. This process begins with the formation of the structure and ends with the mature structure, whatever form that may be including its natural destruction. The hard palate is the anterior portion of the palate consisting of bone and mucous membranes.
Identifier: GO:0060022
Synonyms: palatum durum development
Parent terms: is a animal gross anatomical part developmental process; part of secondary palate development
Aspect: biological process
Evidence codes: IEA electronic annotation

Genes annotated directly (2):
- FOXE1 (forkhead box E1): involved in, IEA
- SOX11 (SRY-box transcription factor 11): involved in, IEA
